2',3'-cyclic-nucleotide 2'-phosphodiesterase activity
Escherichia coli K-12, Gene Ontology annotations

Catalysis of the reaction: nucleoside 2',3'-cyclic phosphate + H2O = nucleoside 3'-phosphate.

Identifier: GO:0008663
Parent terms: is a cyclic-nucleotide phosphodiesterase activity
Aspect: molecular function
Evidence codes: IEA electronic annotation; IMP mutant phenotype

Genes annotated directly (1):
- cpdB (2',3'-cyclic-nucleotide 2'-phosphodiesterase/3'-nucleotidase): enables, IMP PMID:6251162; IEA
